# IL12A

Organism: Homo sapiens
Source: Harmonizome dataset Pathway Commons Protein-Protein Interactions
Set type: interacting protein
Association: protein-protein associations from low-throughput or high-throughput protein-protein interaction data
Measurement: association by data aggregation

interleukin 12A. This gene encodes a subunit of a cytokine that acts on T and natural killer cells, and has a broad array of biological activities. The cytokine is a disulfide-linked heterodimer composed of the 35-kD subunit encoded by this gene, and a 40-kD subunit that is a member of the cytokine receptor family. This cytokine is required for the T-cell-independent induction of interferon (IFN)-gamma, and is important for the differentiation of both Th1 and Th2 cells. The responses of lymphocytes to this cytokine are mediated by the activator of transcription protein STAT4. Nitric oxide synthase 2A (NOS2A/NOS2) is found to be required for the signaling process of this cytokine in innate immunity. [provided by RefSeq, Jul 2008] (NCBI Entrez Gene Database, 3592)

Genes (17):
- CD28 (CD28 molecule)
- EBI3 (Epstein-Barr virus induced 3)
- IL12B (interleukin 12B)
- IL12RB1 (interleukin 12 receptor subunit beta 1)
- IL12RB2 (interleukin 12 receptor subunit beta 2)
- IL1B (interleukin 1 beta)
- IL4 (interleukin 4)
- LCK (LCK proto-oncogene, Src family tyrosine kinase)
- NFKB2 (nuclear factor kappa B subunit 2)
- NOS2 (nitric oxide synthase 2)
- RELB (RELB proto-oncogene, NF-kB subunit)
- STAT1 (signal transducer and activator of transcription 1)
- STAT3 (signal transducer and activator of transcription 3)
- STAT4 (signal transducer and activator of transcription 4)
- STAT5A (signal transducer and activator of transcription 5A)
- STAT6 (signal transducer and activator of transcription 6)
- WASF1 (WASP family member 1)

Link: http://www.ncbi.nlm.nih.gov/gene/3592
